# p90RSK/RPS6KA1

Organism: Homo sapiens
Source: PTMsigDB
Category: kinase substrate sites curated by PhosphoSitePlus

Substrates and sites (50):
- APAF1 (apoptotic peptidase activating factor 1): S268; S357
- ARHGAP31 (Rho GTPase activating protein 31): S1106; S1178
- BAD (BCL2 associated agonist of cell death): S75
- CARHSP1 (calcium regulated heat stable protein 1): S52
- CCT2 (chaperonin containing TCP1 subunit 2): S260
- CDC25A (cell division cycle 25A): S295; S293
- CDC25B (cell division cycle 25B): T355; S353
- CDC25C (cell division cycle 25C): S247
- CDC34 (cell division cycle 34, ubiquitin conjugating enzyme): T162
- CHEK1 (checkpoint kinase 1): S280
- CIC (capicua transcriptional repressor): S301; S173
- CREB1 (cAMP responsive element binding protein 1): S119
- DAPK1 (death associated protein kinase 1): S289
- DEPTOR (DEP domain containing MTOR interacting protein): S287; S286; S291
- EEF2K (eukaryotic elongation factor 2 kinase): S366
- EIF4B (eukaryotic translation initiation factor 4B): S422
- EPHA2 (EPH receptor A2): S897
- ESR1 (estrogen receptor 1): S167
- FLNA (filamin A): S2152
- FOS (Fos proto-oncogene, AP-1 transcription factor subunit): S362
- GMFB (glia maturation factor beta): T27
- GSK3B (glycogen synthase kinase 3 beta): S9
- ITGB4 (integrin subunit beta 4): S1364
- LCP1 (lymphocyte cytosolic protein 1): S5
- MAGI1 (membrane associated guanylate kinase, WW and PDZ domain containing 1): S741
- MAPK7 (mitogen-activated protein kinase 7): S496
- METTL1 (methyltransferase 1, tRNA methylguanosine): S27
- MITF (melanocyte inducing transcription factor): S409
- MXD1 (MAX dimerization protein 1): S145
- NDRG2 (NDRG family member 2): S350; S332
- NFKBIA (NFKB inhibitor alpha): S32
- NHERF1 (NHERF family PDZ scaffold protein 1): T156
- OSTF1 (osteoclast stimulating factor 1): S202
- PDCD4 (programmed cell death 4): S457; S76
- RANBP3 (RAN binding protein 3): S126
- RELA (RELA proto-oncogene, NF-kB subunit): S276
- REPS1 (RALBP1 associated Eps domain containing 1): S709
- RIOK2 (RIO kinase 2): S483
- RPS6 (ribosomal protein S6): S236; S235
- RPTOR (regulatory associated protein of MTOR complex 1): S721; S719; S722
- SENP2 (SUMO specific peptidase 2): T369
- SLC9A1 (solute carrier family 9 member A1): S703
- SOS1 (SOS Ras/Rac guanine nucleotide exchange factor 1): S1134; S1161
- TBC1D4 (TBC1 domain family member 4): S318; S570; S751; S341; T642; T568; S588; S666
- TERF2IP (TERF2 interacting protein): S205
- TSC2 (TSC complex subunit 2): S1798
- UBR5 (ubiquitin protein ligase E3 component n-recognin 5): S2483; T637; S1227
- VASP (vasodilator stimulated phosphoprotein): T278
- WWC1 (WW and C2 domain containing 1): S947; T929
- YBX1 (Y-box binding protein 1): S102
